# PMC6461666-41598 2019 42445 MOESM2 ESM.xlsx-DYRK1A AbC1 IgG Rep3-Gene Symbol DYRK1A

Organism: Homo sapiens
Source: Enrichr library Rummagene kinases
Set type: gene sets mined from supplementary tables of open-access papers
Resource: https://rummagene.com/

Genes (123):
- ACTC1 (actin alpha cardiac muscle 1)
- ACTG1 (actin gamma 1)
- AHNAK (AHNAK nucleoprotein)
- ALB (albumin)
- BCLAF1 (BCL2 associated transcription factor 1)
- CALML5 (calmodulin like 5)
- CCT3 (chaperonin containing TCP1 subunit 3)
- CEP290 (centrosomal protein 290)
- CHTOP (chromatin target of PRMT1)
- CLTC (clathrin heavy chain)
- DCAF7 (DDB1 and CUL4 associated factor 7)
- DDX3X (DEAD-box helicase 3 X-linked)
- DDX5 (DEAD-box helicase 5)
- DSC1 (desmocollin 1)
- DSG1 (desmoglein 1)
- DSP (desmoplakin)
- DYRK1A (dual specificity tyrosine phosphorylation regulated kinase 1A)
- EEF1A1 (eukaryotic translation elongation factor 1 alpha 1)
- EEF1A1P5 (eukaryotic translation elongation factor 1 alpha 1 pseudogene 5)
- EIF4A1 (eukaryotic translation initiation factor 4A1)
- EIF4A3 (eukaryotic translation initiation factor 4A3)
- EMD (emerin)
- EPPK1 (epiplakin 1)
- ERH (ERH mRNA splicing and mitosis factor)
- EWSR1 (EWS RNA binding protein 1)
- FABP5 (fatty acid binding protein 5)
- FABP5P3 (fatty acid binding protein 5 pseudogene 3)
- FAM53C (family with sequence similarity 53 member C)
- FASN (fatty acid synthase)
- FBL (fibrillarin rRNA 2'-O-methyltransferase)
- FGB (fibrinogen beta chain)
- FGG (fibrinogen gamma chain)
- FLG2 (filaggrin 2)
- FLNA (filamin A)
- FN1 (fibronectin 1)
- FUS (FUS DNA/RNA binding protein)
- GAPDH (glyceraldehyde-3-phosphate dehydrogenase)
- GSPT1 (G1 to S phase transition 1)
- H1-2 (H1.2 linker histone, cluster member)
- H1-4 (H1.4 linker histone, cluster member)
- H1-5 (H1.5 linker histone, cluster member)
- H2AC12 (H2A clustered histone 12)
- H2BC13 (H2B clustered histone 13)
- H3C13 (H3 clustered histone 13)
- H3C14 (H3 clustered histone 14)
- H3C15 (H3 clustered histone 15)
- HNRNPC (heterogeneous nuclear ribonucleoprotein C)
- HNRNPCL1 (heterogeneous nuclear ribonucleoprotein C like 1)
- HNRNPCL2 (heterogeneous nuclear ribonucleoprotein C like 2)
- HNRNPCL4 (heterogeneous nuclear ribonucleoprotein C like 4)
- HNRNPH1 (heterogeneous nuclear ribonucleoprotein H1)
- HNRNPM (heterogeneous nuclear ribonucleoprotein M)
- HNRNPU (heterogeneous nuclear ribonucleoprotein U)
- HRNR (hornerin)
- HSP90AB1 (heat shock protein 90 alpha family class B member 1)
- HSP90AB3P (heat shock protein 90 alpha family class B member 3, pseudogene)
- HSPA5 (heat shock protein family A (Hsp70) member 5)
- HSPA8 (heat shock protein family A (Hsp70) member 8)
- HSPA9 (heat shock protein family A (Hsp70) member 9)
- JUP (junction plakoglobin)
- KPRP (keratinocyte proline rich protein)
- LDHA (lactate dehydrogenase A)
- MIF (macrophage migration inhibitory factor)
- MYH9 (myosin heavy chain 9)
- NUMA1 (nuclear mitotic apparatus protein 1)
- PABPC1 (poly(A) binding protein cytoplasmic 1)
- PABPC3 (poly(A) binding protein cytoplasmic 3)
- PABPC4 (poly(A) binding protein cytoplasmic 4)
- PKM (pyruvate kinase M1/2)
- PLEC (plectin)
- PRDX1 (peroxiredoxin 1)
- RBM14 (RNA binding motif protein 14)
- RBM14-RBM4 (RBM14-RBM4 readthrough)
- RBMX (RNA binding motif protein X-linked)
- RNF169 (ring finger protein 169)
- RPL10A (ribosomal protein L10a)
- RPL11 (ribosomal protein L11)
- RPL13 (ribosomal protein L13)
- RPL13A (ribosomal protein L13a)
- RPL14 (ribosomal protein L14)
- RPL17 (ribosomal protein L17)
- RPL18 (ribosomal protein L18)
- RPL18A (ribosomal protein L18a)
- RPL21 (ribosomal protein L21)
- RPL23A (ribosomal protein L23a)
- RPL24 (ribosomal protein L24)
- RPL27 (ribosomal protein L27)
- RPL27A (ribosomal protein L27a)
- RPL28 (ribosomal protein L28)
- RPL3 (ribosomal protein L3)
- RPL32 (ribosomal protein L32)
- RPL4 (ribosomal protein L4)
- RPL6 (ribosomal protein L6)
- RPL7 (ribosomal protein L7)
- RPL7A (ribosomal protein L7a)
- RPL8 (ribosomal protein L8)
- RPLP1 (ribosomal protein lateral stalk subunit P1)
- RPS11 (ribosomal protein S11)
- RPS12 (ribosomal protein S12)
- RPS15A (ribosomal protein S15a)
- RPS16 (ribosomal protein S16)
- RPS18 (ribosomal protein S18)
- RPS19 (ribosomal protein S19)
- RPS2 (ribosomal protein S2)
- RPS20 (ribosomal protein S20)
- RPS25 (ribosomal protein S25)
- RPS29 (ribosomal protein S29)
- RPS3 (ribosomal protein S3)
- RPS3A (ribosomal protein S3A)
- RPS4X (ribosomal protein S4 X-linked)
- RPS5 (ribosomal protein S5)
- RPS6 (ribosomal protein S6)
- RPS7 (ribosomal protein S7)
- RPS8 (ribosomal protein S8)
- SFPQ (splicing factor proline and glutamine rich)
- SPECC1 (sperm antigen with calponin homology and coiled-coil domains 1)
- TAF15 (TATA-box binding protein associated factor 15)
- TGM2 (transglutaminase 2)
- THRAP3 (thyroid hormone receptor associated protein 3)
- TUBA1C (tubulin alpha 1c)
- TUBB (tubulin beta class I)
- TUBB4B (tubulin beta 4B class IVb)
- VIM (vimentin)

Study: PMC6461666
